Organism: Rattus norvegicus
Source: Alliance of Genome Resources disease annotations
Evidence codes: IEA electronic annotation; IEP expression pattern

Associated genes (5):
- Actl7a (actin-like 7a): marker via orthology, IEA based on ACTL7A (Hsa)
- Ca2 (carbonic anhydrase 2): marker via orthology, IEA based on CA2 (Hsa) | marker, IEP PMID:28004470
- Fgfr3 (fibroblast growth factor receptor 3): marker via orthology, IEA based on FGFR3 (Hsa)
- Kdm6a (lysine demethylase 6A): implicated via orthology, IEA based on KDM6A (Hsa)
- Sf3b1 (splicing factor 3b, subunit 1): implicated via orthology, IEA based on HSH155 (Sce)

Disease: bladder urothelial carcinoma
A bladder carcinoma that has material basis in transitional cells located in the lining of the bladder.
Identifier: DOID:4006
Parent terms: is a transitional cell carcinoma; is a bladder carcinoma
